Organism: Homo sapiens
Source: Alliance of Genome Resources disease annotations
Evidence codes: IAGP association of genotype and phenotype; IEA electronic annotation

Associated genes (1):
- GRID2 (glutamate ionotropic receptor delta type subunit 2): implicated via orthology, IEA based on Grid2 (Mmu) | implicated, IAGP

Disease: autosomal recessive spinocerebellar ataxia 18
An autosomal recessive cerebellar ataxia that is characterized by delayed psychomotor development, severely impaired gait due to cerebellar ataxia, ocular movement abnormalities, and intellectual disability and that has material basis in homozygous mutation in the GRID2 gene on chromosome 4q22.
Identifier: DOID:0080042
Synonyms: SCAR18
Parent terms: is a autosomal recessive cerebellar ataxia
